microRNA set: MMP2
Species: Homo sapiens
Database: miEAA, NPInter mature

microRNAs (25):
- hsa-miR-3065-3p
- hsa-miR-449b-3p
- hsa-miR-26b-3p
- hsa-miR-421
- hsa-miR-34b-3p
- hsa-miR-26a-2-3p
- hsa-miR-34a-3p
- hsa-miR-302f
- hsa-miR-2861
- hsa-miR-874-3p
- hsa-miR-3126-3p
- hsa-miR-583
- hsa-miR-505-3p
- hsa-miR-3127-5p
- hsa-miR-1538
- hsa-miR-34c-3p
- hsa-miR-612
- hsa-miR-1207-3p
- hsa-miR-449c-3p
- hsa-miR-4280
- hsa-miR-449a
- hsa-miR-3125
- hsa-miR-3160-3p
- hsa-miR-3202
- hsa-miR-130b-3p
